familial hypercholanemia 1
Caenorhabditis elegans, Alliance of Genome Resources disease annotations

A steroid inherited metabolic disorder characterized by elevated concentrations of bile acids (usually conjugated), itching, and fat malabsorption, leading to poor overall growth and deficiencies of fat-soluble vitamins that has material basis in homozygous mutation in the TJP2 gene on chromosome 9q21.

Identifier: DOID:0061181
Synonyms: FHCA1
Parent terms: is a autosomal recessive disease; is a Familial Hypercholanemia
Evidence codes: IEA electronic annotation

Associated genes (1):
- zoo-1 (Tight junction protein ZO-1): implicated via orthology, IEA based on TJP2 (Hsa)
